Gene list: PAS fold
Species: Homo sapiens
Database: Harmonizome dataset InterPro Predicted Protein Domain Annotations
Link: https://www.ebi.ac.uk/interpro/entry/IPR013767
Set type: protein domain
Association: protein-protein domain associations by sequence similarity to domain signatures
Measurement: association by computational motif search

Genes (19):
BMAL2, HIF1A, BMAL1, NPAS2, NCOA3, NCOA2, NPAS3, ARNT2, NPAS1, AHR, HIF3A, AHRR, PDE8A, ARNT, SIM2, EPAS1, SIM1, CLOCK, NCOA1
